BBSome
Caenorhabditis elegans, Gene Ontology annotations

A ciliary protein complex involved in cilium biogenesis. It consists of at least seven Bardet-Biedl syndrome (BBS) proteins and BBIP10. It moves in association with IFT trains through cilia (likely as an IFT-A/B adaptor or cargo), and is required for the integrity of IFT-A and IFT-B.

Identifier: GO:0034464
Synonyms: Bardet-Biedl syndrome complex
Parent terms: is a protein-containing complex; part of cilium
Aspect: cellular component
Evidence codes: IBA biological aspect of ancestor; IEA electronic annotation; NAS non-traceable author statement

Genes annotated directly (9):
- bbs-1 (BBSome complex member BBS1): part of, NAS PMID:22922713; IEA; IBA
- bbs-2 (BBSome complex member bbs-2): part of, NAS PMID:22922713; IEA; IBA
- bbs-4 (BBSome complex member bbs-4): part of, NAS PMID:22922713
- bbs-5 (BBSome complex member bbs-5): part of, NAS PMID:22922713; IEA; IBA
- bbs-8 (Tetratricopeptide repeat protein 8): part of, NAS PMID:22922713; IEA; IBA
- bbs-9 (Protein pthb1 homolog): part of, NAS PMID:22922713; IEA; IBA
- dct-14 (DAF-16/FOXO Controlled, germline Tumor affecting): part of, IEA; IBA
- K07C11.10 (BBSome-interacting protein 1): part of, IEA; IBA
- osm-12 (BBSome complex member bbs-7): part of, NAS PMID:22922713; IEA; IBA
